myeloid cell homeostasis (GO:0002262)
Rattus norvegicus, miEAA, GO Annotations indirect mature

microRNAs (5):
rno-miR-1-3p rno-miR-222-3p rno-miR-24-3p rno-miR-29a-3p rno-miR-221-3p
